Organism: Rattus norvegicus
Source: miEAA, GO Annotations indirect mature

microRNAs (8):
rno-miR-664-3p, rno-miR-125a-5p, rno-miR-27b-3p, rno-miR-29b-3p, rno-miR-290, rno-miR-338-3p, rno-miR-190a-5p, rno-miR-132-3p

microRNA set: macrophage chemotaxis (GO:0048246)
